# sperm midpiece

Organism: Homo sapiens
Source: miEAA, miRPathDB GO Cellular component mature

microRNAs (2):
- hsa-miR-4294
- hsa-miR-423-5p
